GO term: endopeptidase activity
Species: Dictyostelium discoideum
Database: Gene Ontology annotations
Description: Catalysis of the hydrolysis of internal, alpha-peptide bonds in a polypeptide chain.
Identifier: GO:0004175
Parent terms: is a peptidase activity
Child terms with annotated genes: aspartic-type endopeptidase activity (28); cysteine-type endopeptidase activity (34); metalloendopeptidase activity (27); serine-type endopeptidase activity (33); threonine-type endopeptidase activity (5); signal peptidase activity (2); oligopeptidase activity (1)
Aspect: molecular function
Evidence codes: IBA biological aspect of ancestor; IDA direct assay; IEA electronic annotation; ISS sequence or structural similarity

Genes annotated directly (5):
- mppA (mitochondrial processing peptidase alpha subunit): enables, IDA PMID:20019080
- psmB5 (20S proteasome subunit beta-5): enables, IDA PMID:8130037; IBA
- psmB6 (20S proteasome subunit beta-6): enables, IDA PMID:8130037; IBA
- psmB7 (20S proteasome subunit beta-7): enables, IDA PMID:8130037; IBA
- psmD1 (26S proteasome non-ATPase regulatory subunit 1): enables, ISS

Genes annotated directly: enables, IBA (10):
DDB_G0287357, V4-7, DDB_G0288859, DDB_G0283033, DDB_G0290333, jcdE, psenA, tpp1, DDB_G0283049, psenB

Genes annotated directly: enables, IEA (6):
DDB_G0270268 DDB_G0282169 DDB_G0286165 DDB_G0292570 DDB_G0293976 zmpste24

Further genes annotated to more specific terms (112):
- adamts (a disintegrin-like and metallopeptidase with thrombospondin type 1 motif)
- apeh (N-acylpeptide hydrolase)
- atg4-1 (autophagy protein 4)
- atg4-2 (autophagy protein 4)
- cplA (calpain-like cysteine protease)
- cprA (cysteine proteinase 1)
- cprB (cysteine protease)
- cprC (cysteine proteinase 3)
- cprD (cysteine protease 4)
- cprE (cysteine proteinase 5 precursor)
- cprF (cysteine proteinase)
- cprG (cysteine proteinase)
- ctsB (cathepsin B precursor)
- ctsD (cathepsin D)
- ctsZ (cathepsin Z precursor)
- DDB_G0267306 (hypothetical protein)
- DDB_G0267356 (hypothetical protein)
- DDB_G0267362 (hypothetical protein)
- DDB_G0267366 (hypothetical protein)
- DDB_G0267492 (hypothetical protein)
- DDB_G0267742 (hypothetical protein)
- DDB_G0268270 (hypothetical protein)
- DDB_G0268856 (hypothetical protein)
- DDB_G0269018 (hypothetical protein)
- DDB_G0269282 (hypothetical protein)
- DDB_G0269350 (hypothetical protein)
- DDB_G0270252 (hypothetical protein)
- DDB_G0270722 (hypothetical protein)
- DDB_G0270738 (hypothetical protein)
- DDB_G0270954 (hypothetical protein)
- DDB_G0271456 (hypothetical protein)
- DDB_G0271574 (hypothetical protein)
- DDB_G0272298 (hypothetical protein)
- DDB_G0272742 (hypothetical protein)
- DDB_G0274385 (hypothetical protein)
- DDB_G0275611 (hypothetical protein)
- DDB_G0275693 (peptidase C53 family protein)
- DDB_G0276009 (hypothetical protein)
- DDB_G0276111 (hypothetical protein)
- DDB_G0277063 (hypothetical protein)
- DDB_G0277283 (hypothetical protein)
- DDB_G0277307 (peptidase S16, Lon protease family protein)
- DDB_G0277581 (hypothetical protein)
- DDB_G0277689 (hypothetical protein)
- DDB_G0278063 (peptidase S16, Lon protease family protein)
- DDB_G0278333 (hypothetical protein)
- DDB_G0278401 (hypothetical protein)
- DDB_G0279049 (hypothetical protein)
- DDB_G0279217 (hypothetical protein)
- DDB_G0279453 (hypothetical protein)
- DDB_G0279931 (hypothetical protein)
- DDB_G0280125 (hypothetical protein)
- DDB_G0280187 (cathepsin Z-like protein)
- DDB_G0280521 (hypothetical protein)
- DDB_G0281077 (hypothetical protein)
- DDB_G0281079 (hypothetical protein)
- DDB_G0281081 (hypothetical protein)
- DDB_G0281359 (hypothetical protein)
- DDB_G0281535 (hypothetical protein)
- DDB_G0282305 (hypothetical protein)
- DDB_G0282991 (hypothetical protein)
- DDB_G0283269 (hypothetical protein)
- DDB_G0283753 (hypothetical protein)
- DDB_G0284249 (peptidase M41, FtsH domain-containing protein)
- DDB_G0284937 (rhomboid family protein)
- DDB_G0286055 (hypothetical protein)
- DDB_G0286503 (hypothetical protein)
- DDB_G0286533 (hypothetical protein)
- DDB_G0287455 (hypothetical protein)
- DDB_G0287851 (hypothetical protein)
- DDB_G0288219 (hypothetical protein)
- DDB_G0288221 (hypothetical protein)
- DDB_G0288363 (hypothetical protein)
- DDB_G0288563 (hypothetical protein)
- DDB_G0289335 (hypothetical protein)
- DDB_G0289557 (hypothetical protein)
- DDB_G0290325 (hypothetical protein)
- DDB_G0291191 (cysteine protease)
- DDB_G0292362 (peptidase M3A and M3B domain-containing protein)
- DDB_G0292430 (hypothetical protein)
- DDB_G0292462 (hypothetical protein)
- DDB_G0292822 (hypothetical protein)
- DDB_G0292824 (hypothetical protein)
- DDB_G0292826 (hypothetical protein)
- DDB_G0292828 (hypothetical protein)
- DDB_G0292836 (peptidase A22B family protein)
- DDB_G0292866 (oligopeptidase B)
- DDB_G0293164 (hypothetical protein)
- DDB_G0293388 (ATP-dependent metalloprotease)
- DDB_G0293508 (hypothetical protein)
- DDB_G0294164 (hypothetical protein)
- DDB_G0294228 (hypothetical protein)
- DDB_G0294236 (hypothetical protein)
- DDB_G0294635 (peptidase S8 and S53 domain-containing protein)
- DDB_G0295743 (peptidase M3A and M3B domain-containing protein)
- DDB_G0295849 (rhomboid family protein)
- ddi1 (ubiquitin-associated domain-containing protein)
- dpoA (prolyl oligopeptidase)
- gmsA (hypothetical protein)
- mbtps1 (membrane-bound transcription factor peptidase, site 1)
- mbtps2 (membrane-bound transcription factor peptidase, site 2)
- mppB (mitochondrial processing peptidase beta subunit)
- pcp (hypothetical protein)
- pigK (phosphatidylinositol glycan, class K)
- pitrm1 (peptidase M16 family protein)
- rcaA (peptidase M41, FtsH domain-containing protein)
- sec11 (microsomal signal peptidase subunit)
- sigB (peptidase M8, leishmanolysin family protein)
- tagA (ABC transporter B family protein)
- tagB (ABC transporter B family protein)
- tagC (ABC transporter B family protein)
- tagD (ABC transporter B family protein)
